# clubfoot

Organism: Homo sapiens
Source: GenCC gene-disease validity submissions

Genes (2):
- HOXD12 (homeobox D12): moderate (autosomal dominant, PanelApp Australia) PMID:38663984
- PITX1 (paired like homeodomain 1): limited (autosomal dominant, Labcorp Genetics (formerly Invitae)) PMID:280791 PMID:1895074; strong (autosomal dominant, G2P) PMID:18950742 PMID:22258522

Identifier: MONDO:0007342
